GO term: homoserine kinase activity
Species: Candida tropicalis MYA-3404
Database: Gene Ontology annotations
Description: Catalysis of the reaction: L-homoserine + ATP = O-phospho-L-homoserine + ADP + 2 H+.
Identifier: GO:0004413
Parent terms: is a phosphotransferase activity, alcohol group as acceptor; is a amino acid kinase activity
Aspect: molecular function
Evidence codes: IEA electronic annotation

Genes annotated directly (1):
- THR1 (homoserine kinase): enables, IEA
